Organism: Homo sapiens
Source: SynGO

Annotated genes (8):
- EVI5 (ecotropic viral integration site 5): PMID 23100538 (intacttissue, wffluo, knockout, rnai, antibody)
- P2RX7 (purinergic receptor P2X 7): PMID 24037803 (intacttissue, generic, elisa, antagonist)
- PRKCE (protein kinase C epsilon): PMID 17128266 (intacttissue, wffluo, knockout)
- PTPN23 (protein tyrosine phosphatase non-receptor type 23): PMID 29378961 (intacttissue, wffluo, rnai, overexpression, antibody)
- RAB3A (RAB3A, member RAS oncogene family): PMID 31679900 (cultneuron, phluorin, knockout)
- STXBP5 (syntaxin binding protein 5): PMID 17881523 (intacttissue, em, wffluo, optical, knockout); PMID 17881523 (intacttissue, em, generic, knockout)
- TBC1D2;TBC1D2B: PMID 23100538 (intacttissue, wffluo, knockout, rnai, antibody)
- UNC13B (unc-13 homolog B): PMID 31679900 (cultneuron, phluorin, overexpression)

Synaptic term: regulation of presynaptic dense core vesicle exocytosis
GO term: GO:0099161
